Compound: PD226645
Species: Homo sapiens
Database: Probes & Drugs

Targets (9):
- ALDH1A1 (aldehyde dehydrogenase 1 family member A1): biochemical pActivity 4.45
- DNAB: biochemical pActivity 5.46
- FTL (ferritin light chain): biochemical pActivity 4.65
- HPGD (15-hydroxyprostaglandin dehydrogenase): biochemical pActivity 4.9
- KMT2A (lysine methyltransferase 2A): biochemical pActivity 5.1
- MAPT (microtubule associated protein tau): biochemical pActivity 5.05
- MEN1 (menin 1): biochemical pActivity 5.1
- NPSR1 (neuropeptide S receptor 1): biochemical pActivity 4.7
- RORC (RAR related orphan receptor C): biochemical pActivity 4.8
